Visual signal transduction: Rods
Mus musculus, NCI-Nature Pathway Interaction Database, Enrichment Map gene sets

Note: members projected from human orthologs

Genes (22):
Cnga1, Gnat1, Gnb1, Gnb5, Gngt1, Grk1, Guca1a, Guca1b, Gucy2e, Gucy2f, Lrat, Pde6a, Pde6b, Pde6g, Rdh12, Rdh5, Rgs9, Rgs9bp, Rho, Rpe65, Sag, Slc24a1
